# ARNTL (basic helix-loop-helix ARNT like 1)

Organism: Homo sapiens
Source: ChEA3 tissue library, pancreas
Content: genes co-expressed with the factor in samples of this tissue

Co-expressed genes (300):
IKZF5, ERMAP, IDH3A, PGGT1B, UPRT, ISCA1, CPQ, PTCHD3P1, STX12, METTL14, WDSUB1, RP11-863K10.4, MOCS2, POLR3F, SP4, LLNLR-285B5.1, RUNDC3B, SOS2, UBE2W, ZNF415, MTMR6, MBIP, PEX12, ZNF410, PPP3CC,
ZNF473, EFL1, OXSM, CAPZA2, JKAMP, SNX2, RPS9P1, LMBRD1, EPC2, GHITM, SAXO2, SNIP1, APOBEC4, HECTD2, TANK, RIOK2, IGLL3P, ZNF398, TBC1D15, GNPDA2, ZHX1, GHSR, PPP6C, RSBN1, ENPP5,
RP11-343C2.7, HNRNPH2, SLC25A32, ZBTB6, ZXDA, TMEM167B, ARB2A, SARAF, LIG4, RP11-26J3.4, MAP1LC3B, KDM4C, ST7, MRAP2, TTC8, RAB18, CYLD, ZRANB1, TBCEL, CIPC, ZNF654, TDRD3, SERINC4, RGPD3, RP11-389C8.1,
ADGRG3, VAPA, SPOPL, TRIM39, TCEAL5, SAMD3, ARL8B, GORASP2, CERKL, MEMO1P1, OSCP1, TVP23B, SCN2A, MTM1, RBM18, CDKN2AIP, RNF6, CCDC126, MRPS31P4, FBXL5, PDCL, PLEKHF2, PRKAG1, SUCO, MTND5P35,
STXBP3, MTND5P30, SEPTIN14P4, RP11-366M4.11, IFIT5, GNA13, RTP1, ABCB4, DPP8, NANP, MMAA, PLSCR2, RP11-397J20.1, KLHDC10, GOLGA5, FGF9, TMED7-TICAM2, MTRF1L, RAI2, NKIRAS1, RP1-199J3.5, RAD17, TIMM8AP1, PPM1D, TMX4,
FFAR3, HERC3, JAKMIP2, PITHD1, DLD, AP5M1, KIFAP3, WI2-1896O14.1, ZFP37, SEC62, MAPRE2, RP11-578F21.6, PPP4R3B, TBK1, ENOX1, SLC5A8, LRRC55, GPR137B, TENT4B, ZNF143, POU2AF2, RP11-113D6.10, ATP8A2P3, CDADC1, RP11-111F5.6,
TPD52, DNTTIP2, ASNSD1, CNTNAP3P5, TASOR, RPL7L1P10, ZFP3, C8orf44-SGK3, HSPD1P10, SSR1, MTND6P25, GPX3, ERICH6, CLCA3P, MOAP1, EFCAB14, PABPC1P4, DNAJC6, AZI2, PNRC2, CYSLTR2, ZXDB, WAPL, HIPK1, ZBTB26,
LYSMD3, ANP32BP2, DYNC1I1, RP11-490K7.4, SGMS1, USP38, PPM1A, FMN2, RP11-885B4.2, FRG1FP, NAP1L5, PUS3, AC010878.3, RPL21P3, ADGRF5P2, EAF1, VRK2, RP11-1099M24.8, ELMO2, TRIP4, UBE2J1, ZMYND11, RPS15AP5, ITFG1, RNF180,
IGBP1P4, ZC3H12C, SSTR1, RP11-365O16.1, PSMD7, NAP1L2, CPEB3, AC243756.1, RNF13, RSPH4A, HELQ, CLU, GLT1D1, MID2, PDCD4, ATE1, MAP4K5, AC108039.3, FBXO30, RHOA, SH3GLB1, RIC8B, IFT88, CTD-2568A17.1, NSUN3,
RP11-447H19.1, CTSO, TRIM23, AL355480.3, BRWD1P2, SLC6A13, MYL1, RP11-19P22.6, DNAJC27, GRK7, MTF1, CPNE4, CHGB, RP11-578F21.10, VN2R3P, RP11-606M12.1, MAP9, VAMP4, GTF2B, SELENOF, AC055876.1, RP11-72B4.2, RPL23AP12, FAM180B, MIS12,
HTR4, RABL3, OR56A7P, UBE3AP2, RP11-64K12.1, BNIP3P32, PABPC1P7, RP11-137P24.5, PKD1L3, USP9YP26, SCGB1D5P, KRTAP19-9P, RP13-539F13.2, RASSF5, TARDBPP1, AC068287.1, RP11-222O23.1, BMERB1, ACTR3BP4, RMDN2, ZIM2, RP11-467I20.5, RP1-276J11.3, MTCO1P4, CHUK,
RP11-753C18.8, TMT1AP1, OXGR1, RP11-266I3.8, RP11-644F5.17, OR10R3P, RPL32P9, IGLVIVOR22-2, RP11-646J21.7, IL6R, KCNIP1, CES5A, RP11-277P12.6, RP11-571I18.2, AF238380.8, SERINC3, RP11-1109M24.7, RP11-29O13.1, RP11-822E23.3, OR9N1P, SLC30A9, IGHVII-74-1, RP11-351I24.3, TASP1, BTC
